Organism: Homo sapiens
Source: GTRD 20.06 (part 3 of 3)
Method: at least one ChIP-seq meta-cluster of the factor in the promoter, -1000 to +100 bp from the transcription start site

Bound genes, continued:
HMGA2 MTATP6P27 MIR3160-2 ENSG00000226205 ENSG00000232455 TTC28 ENSG00000254776 SHC1 KCTD9 ENSG00000280097 KRT6C AC016700.3 SIRT2 MSH6 RNU6-486P MTREX ENSG00000278999 MIR5694 AL031668.1 GRIP2 LINC00558 AC034195.1 ENSG00000225418 UQCRB-AS1 TIMD4
DDX50 ENSG00000244213 ZMYND11 SLC6A5 MELTF CEP152 ENSG00000230237 PLEKHB2 NEK9 CCDC170 QSOX2 ATL1 CLEC1B ENSG00000187172 RPL23AP12 WDPCP SCAF4 ENSG00000237643 LOC105379301 RNA5SP210 NUP210L HAP1 APRG1 ARHGAP32 MYB
AC008539.1 RNU6-480P C19orf48P ENSG00000242242 MIR4263 AK2 KTI12 ENSG00000258224 NDUFA6-DT ENSG00000232044 NYAP1 RPL34P28 SLC7A2 CFAP100-DT SLC3A2 LINC01280 FRG2GP ITGB1 CCNE2 ZFAND5 REXO5 CFAP65 SYN2 ENSG00000234636 MIR3671
ENSG00000251363 ZMAT2 ENSG00000258301 SPTSSB URB1 RN7SL118P AL158801.3 IFT22 LOC100288146 MYO3B SPTA1 LRRC27 ENSG00000168122 CCDC102B MAGOHB RNF145 RIF1 ENSG00000276490 SNORD114-28 ENSG00000240535 HSD17B2 TMEM254 LINC01228 AL080248.1 AC093916.1
LCORL TXNL4A NTAQ1 MED23 ENSG00000262067 RNU6-1045P TRAJ34 LARGE1 WIPF3 ENSG00000227417 FMO7P CDRT8 R3HDM2 LOC124901196 PLCXD1 RN7SKP236 YAP1 HSP90B2P AC073052.2 SLC38A6 H2BC2P RNU6-508P SMIM10L2B LINC02261 ENSG00000251513
RNU1-45P C5 RNA5SP368 PTPN4 RXYLT1 ENSG00000273623 STIMATE-MUSTN1 TDO2 PDZPH1P TMEM132B AC105094.1 AC104233.1 CASC20 PUDPP3 DAZAP2 C1orf21 CASP7 ENSG00000243243 ZNF410 TAGLN TRA2A RPL7 CACNA2D3 DCP1A H2AC2P
LOC100422204 ENSG00000213108 UXS1 KLF7 WDR37 F10 CXCL13 PMPCB MT-TI RN7SL339P RNU6-479P DPY19L4P1 AL139035.1 DEDD DCTN1 RNU1-70P TENT2 PAQR5-DT ASNS RNY1P14 AC011524.2 NUDT7 ENSG00000240477 AC023983.2 UBE4A
AC084357.2 ENSG00000236790 NR2C1 UBR3 AL359636.2 RNU6-409P ENSG00000233143 AL121890.4 TRMU RNF144A KRT18P49 MIR548H1 ENSG00000218536 HSD17B1 PSTPIP1 IGHV3-50 LOC124900528 CRYAB RPS3AP34 ENSG00000250620 WDR64 ADGRL1 LOC107987327 AC018926.1 ZBTB4
MAP2 TCF3 AKT3-IT1 SNRNP35 SCIN ZMYM1 EEPD1 TNPO1 GLRB ANXA7 PRTFDC1 PJVK PHOX2B-AS1 CCDC3 CFAP44 SEPSECS LOC124900893 LOC124902825 ENSG00000218475 MIR548H5 RNU6-658P ZZZ3 IGHV4-55 AL021408.1 EXT2
ENSG00000279219 FZD3 ENSG00000256450 ENSG00000179979 AL136980.1 ENSG00000213452 ENSG00000272660 YIPF3 MIR643 AC025265.3 RNU6-320P ENSG00000269154 ADGRG6 NAA50P2 KTN1 ZNF470 ENSG00000255556 ANKRD1 LINC00919 SALL3 SPATA24 SLC12A9 LRRFIP1 FHAD1 AC108693.2
AC018730.1 AC092490.2 AC021506.1 LINC02823 CST13P PRAMEF14 ENSG00000225719 ANP32A IGBP1P5 PKIB MIR4778 LOC124902534 AC003092.1 MIR3144 ENSG00000234169 LOC102723896 NFE2L3 ENSG00000229857 RNA5SP527 RAB6D SNORD18C ENSG00000234627 ANKZF1 RNA5SP292 CPN1
LINC01393 TUBGCP4 AC087260.1 ENSG00000205488 SIDT1 RPS20P9 AGFG1 CERKL AGAP1 AC006974.1 AKR1C3 ANK2-AS1 AP001527.1 GPR156 VPS37A GUK1 ENSG00000227556 RNU1-63P TYRO3 HRNR ENSG00000258948 ENSG00000257404 FBXO28 OR2W1-AS1 AK4
ENSG00000224685 AL353796.1 AHI1 ENSG00000275320 PGAP1 RPS15AP14 NEK7 RNU6-466P AL132989.1 SLC47A1P1 ENSG00000270313 TSHR ZNF461 FIGNL1 ENSG00000279294 MAMDC2-AS1 ELAPOR1 AL162464.1 SLF1 APOOP2 ENSG00000243828 AC078842.2 AC008067.1 RPL26P23 CSRNP3
RNU6-1181P TRAV11 PHACTR4 PLA2G2A OR8D4 ENSG00000251504 SLC35A5 ENSG00000240216 TARID ENSG00000259615 ZC3H7B ENSG00000251074 SLTM DTD2 BNIP3P29 CCDC91 ITLN2 IGHV3-48 AL732437.1 ALYREF ENSG00000249152 ENSG00000236274 HNRNPA1P17 TRIM43B ENSG00000224426
H1-3 WIPI1 TVP23B ENSG00000254564 REPS1 FNDC4 MPPED2 ADAM28 LINC02862 HOOK1 ENSG00000256287 AC008543.5 SPRYD3 EOLA2-DT MROH7 PTPN18 CREBZF TRPM7 OPN5 TRAF7 AC004870.4 OR4K15 AC091027.2 BCOR TLE2
CNGA3 RNU6-194P ENSG00000233162 ENSG00000203435 LOC105379829 RTN4 ENSG00000237319 PLVAP ENSG00000261002 ENSG00000231809 AC026471.1 ENSG00000279324 KDM4C PPT1 KLHDC4 LINC00326 SNUPN RNA5SP94 ENSG00000232518 ENSG00000197991 AC008522.1 ENSG00000184220 GMDS VPS50 F2RL2
MAP3K19 AL669970.1 A2M EEFSEC CWC27 TRBV15 PPP2R2B C1QTNF1 HACD2 PTPRC ANO10 SSR1P1 ENSG00000116652 ENSG00000279295 LOC102724551 PRKD1 AHSA2P LINC02471 ENSG00000213926 PPP1CB RN7SL825P MAPK4 LINC00575 DPP3 AC005840.2
ENSG00000256725 TSPAN1 RNU6-1141P PSMA4 FDPSP8 ENSG00000226016 ENSG00000258148 LINC02029 LINC01697 AC104521.1 LOC101929372 MIR563 ATP6V0E1 RBKS ENSG00000270518 BCAT1 FSHR FGF9 ENSG00000248740 RNU6-397P TASOR ENSG00000259241 FGG POPDC2 ENSG00000237141
PRKAR1A CDC16 RSRC2 ENSG00000164616 RNU6-1101P BNIP3P37 PSMD1 KIF23-AS1 LOC100421308 PPP1CC NDUFA2 LOC102724684 LINC02608 PTK2 ASCC3 AL034349.1 ENSG00000231613 VPS29 ENSG00000217557 NHEG1 ENSG00000225665 SLC38A1 EPCIP LOC124903422 PROZ
AC025947.1 ENSG00000249352 NOS1 RNU4-47P PROX1-AS1 ZNF91 VPS53 BTBD8 TRIM49D1 PWAR6 ENSG00000225594 FLG-AS1 ENSG00000225505 ENSG00000278754 BUD31P1 ENSG00000224322 ENSG00000226046 LINC02243 GALNT5 LOC112268410 RPLP0P12 HSD17B12 AC079210.1 OGA HSPD1
LOC124907913 RPS27A RNASEH1P2 FANCB C2orf72 ENSG00000280671 GRAMD4P7 GAD2 ENSG00000259897 LOC101929413 NETO2 ENSG00000249092 EBLN1 OXTR KLHL24 SNORC RPUSD2 RN7SL375P GJB7 CDC42SE2 ENSG00000238061 HCG18 GLIS3 AC021713.1 GPD2
IL15 FBXW10B ANLN THOC2 CTXND1 TANC1 ENSG00000279017 AC020651.1 ENSG00000202093 SDAD1P3 ANKS6 AC013640.1 ZBED8L RPL34P11 CPE MYO5B CNDP2 PATJ ENSG00000274647 DSG3 DUXB ST6GAL1 ENSG00000256950 MIR1279 ENSG00000225416
AL445493.2 ABCA15P ASRGL1 NMRAL2P OSTM1 ENSG00000266448 AC090679.2 ENSG00000234350 OR4C49P UGT2B26P RNF217 LOC124901405 DNAJC9 XPO6 CEP112 C7 LRRC69 RFPL4B PTK7 MEOX1 OCLN ABCA13 ASB15-AS1 NUDCD2 ZNF667
MSL3 CMTM4 PRAMEF11 CYB561 LOC105369306 LOC105376944 ENSG00000232525 FAM81A ENSG00000214900 OVCH1 ATRNL1 AC084871.1 PSKH2 ENSG00000270469 SMARCE1 ENSG00000250910 GABRA1 NR2F2 EHD2 LINC00547 GRM7 CDH10 SCG5 CCDC93 ENSG00000225155
RNA5SP470 WDR20 SLC7A11-AS1 MRTFA KDM3B ENSG00000240790 AC105265.3 RIOX2 ENSG00000223402 DPPA4P2 RPL7AP6 CLDN6 RNF25 SPMIP4 RNU6-1078P AC068413.1 ENSG00000232624 KIF21A NOL8 ZSCAN5B UBE2F COX17 ENSG00000269921 RFX7 MIR4447
ADGRD1 ZBTB7C ENSG00000232229 MLST8 GMEB1 NPHP3-AS1 RNU6-681P NAPEPLD CCHCR1 LINC02829 CHRNA1 ENSG00000258018 CDK12 CDC14B ZNF90 AL596244.1 AC090617.2 FASTKD4 SNORA49 MIR1284 NPC2 RAB12 RNU6-799P PLK2 PLA2G2F
MDFI ADAM32 RNU6-45P ENSG00000236692 CUL4B TSSC2 PUM3 COPG2 TENM4-AS1 HEATR6 NUDT14 PRAMEF20 MIR548X FPR2 ENSG00000188459 FGGY TTC21A MACIR C3orf62 ERICH1 MIR99AHG RBM25 RCN3 RFC4 ENSG00000268105
ZNF396 PHOX2B CARMIL1 RAPGEF2 MIR1260B NOA1 STPG2 POLG2 ENSG00000230639 TSR3 TPMTP3 ZNF679 SNORD108 ENSG00000271666 ENSG00000256835 ENSG00000227179 ZNF521 ENSG00000275001 ZFHX4 ENSG00000253434 EIF3KP1 LRFN5 LIN28B ENSG00000269421 COL1A1
FILIP1L ATP8B1 CFAP210 CFAP251 IAH1 PHKA2 ENSG00000270788 LGI1 CTSH CFL1P1 APOBEC3AP1 TPRG1-AS2 IPCEF1 ARHGAP44-AS1 PRICKLE2-AS3 ENSG00000262995 EPHA10 MIR4718 SDR16C6P IGF1R CNOT1 EVL LTN1 KRTAP2-2 LRRC43
VIRMA-DT SON AC039056.1 AC132217.1 CRKL CDK10 EPPK1 ZKSCAN7 KRTAP19-8 MPDU1 KHDC1 HNRNPH3 ZNF285DP LINC01877 MTRR AC090587.2 SNORA16A AGTR1 MKRN4P LINC02070 AL357078.1 H3-3A TTLL5 NAV2-AS4 DCAF17
AC006994.2 ENSG00000237169 ENSG00000254767 ENSG00000272894 CTNNBL1 ENSG00000178882 LOC105376314 RBMXL2 MIR4435-2HG ENSG00000069712 MALRD1 MIR4801 AP1M2 AC243829.2 TRAJ27 AC020931.1 LINC02569 ENSG00000260405 SUGCT SP2 ENSG00000258215 TRIM43CP POLR3B ENSG00000227329 RAMAC
CD82 RNVU1-22 ARHGAP21 OR10J9P RNU7-93P ENSG00000250642 POP5 GABRP RYR2 IFI16 PAPOLG ANGPTL1 PAWR SHFL MTMR10 ESRP1 ENSG00000225585 LINC00685 AL359258.2 PIP4P1 ENSG00000258452 RORC AC074286.1 INPP5B ENSG00000250619
ZNF175 SNORD114-16 NEO1 MCCC2 ZNF826P BNIP3P17 RRM1 RIDAP1 IL10RA ZSWIM7 VRK1 AMDHD1 AUTS2 GPATCH3 ENSG00000255663 ENSG00000253237 CTTNBP2 ATXN1 ENSG00000283675 TP53BP2 ENSG00000283295 ENSG00000201583 ENSG00000282989 PAIP2B IFI35
MIR8057 NSG1 SIM2 MICAL2 ENSG00000250080 AC009971.1 MSANTD2 EGLN1 LINC02201 LOC100421330 AC009120.4 SLC13A4 ENSG00000258500 C3 AL359710.1 AC084782.1 OR2G3 PARVB FAM107B AC009237.15 NEUROG2 ENSG00000282097 CDC42EP3 ZNRF3 SLC35B4
ADPGK BNIP3P47 OR2Z1 CRELD1 AHSA1 LTV1 CLPB PHAF1 ENSG00000145391 LINC02764 TRAV13-2 AC078851.1 ENSG00000219302 UBASH3B RHEB LOC124906381 SFXN4P1 CNOT8 ENSG00000244310 UGP2 MCRIP2P2 RNPEP SYT9-AS1 PDE4D DUSP26
AGBL5-AS1 KIFAP3 LEMD1 RPS2P17 ENSG00000232535 MMP20 ENSG00000274346 ENSG00000227785 BCAP29 OR6P1 TMCO5A MORN5 MTATP6P4 GABRB3 TRMT1L ENSG00000279269 SEC24C LINC02104 RALB ENSG00000264697 RADIL MACF1 FAT2 AC068880.2 RSRC1
ENSG00000253528 ENSG00000255664 RN7SKP1 LOC102723670 OTULINL LINC00376 SASH1 OR4K5 SLC2A9 RNU1-76P RASSF7 LINC01409 LINC01905 LOC124905293 RPS9P3 MESP2 KRTAP11-1 ENSG00000282842 KYNU DYDC2 ENSG00000256953 ENSG00000237631 TXNRD1 MYH3 APIP
YTHDC1 ATP13A4 LOC105372143 UBE2O CCT8P1 SDSL ENSG00000229542 WWP2 LINC01898 SORBS2 LINC01446 TRDJ2 ENSG00000261239 ENSG00000230911 LRRTM4 PIWIL2 GDAP1 ENSG00000281010 RNY3P10 ENSG00000258896 EFR3B LCE2D LBP TIPARP AC104803.1
GIGYF2 AC119424.1 TMEM108 IGKV1D-42 LOC124901524 FAM181A ZNF160 TRDN NUCB2 LSP1 CLEC2D MYCBP2 ENSG00000271040 OR52B1P RNF121 ENSG00000228464 ITPRID2 ANKRD44-AS1 RNU6-578P ENSG00000203546 BTK ATG2B RNASE10 PPFIBP2 AL022100.2
ALG13 SCFD1 CHD7 NFKBIZ ASB5 GPX8 TMEM67 BNIP3P18 H3P13 LOC107984970 LINC01283 STPG1 VPS35L AC245164.1 AHCYL2 HIRIP3 BBS9 ENSG00000257414 STT3A ENSG00000225333 MDH1 ENSG00000213046 AC005972.3 VEZF1 RPL11P1
LRIG3 AC018359.1 FBF1 STYXL2 RNU6-726P ZNF513 TRIM49D2 ENSG00000258467 MOV10L1 MED25 ENSG00000249738 ENSG00000241950 ENSG00000227215 EMSY AVEN HAL SLX4 SEC14L1 H3Y1 STK39 ENSG00000250519 SPINT4 RN7SL58P ANAPC7 ENSG00000170919
CCNB3 TSPAN33 ANKRD19P C3orf80 DNAH12 ERV3-1 UGT1A13P MYLK DLST VKORC1L1 KCNK1 AC245088.2 ENSG00000248406 RN7SL822P TMPRSS11F CDKN2B-AS1 CFAP418-AS1 ENSG00000214657 KCNIP2 ENSG00000236431 ENSG00000219280 ACAA1 LINC01203 DCP1B RPS3P7
ENSG00000234663 RPL31P27 ATP6V1H ENSG00000278819 KLF18 PPCS CTNNBL1P1 ENSG00000231017 AC060809.1 AC009446.1 PDE7A FITM1 PRKCI SCARNA9 AC019209.3 RNU6-469P IGLL1 NEK4P1 KCNC1 MAGI1 PRRC2A NPSR1-AS1 ENSG00000255270 MTND2P22 SH3TC2
LINC00971 AC135895.1 ENSG00000259569 MS4A10 DCT AC096536.2 AC010267.1 UBN2 ENSG00000262801 KCNC2 RPS2P23 CREB1 ENSG00000228613 SMAP2 NEURL1 ZNF204P ENSG00000259953 ENTPD4 RPL21P12 ENSG00000279137 DLG2 BOD1 RPS20P28 CAPN8 GSN-AS1
ENSG00000230813 ENSG00000249055 ENSG00000261723 INCENP NKD2 CHRM3 RPL7AP66 HTR5A ENSG00000197364 ENSG00000232675 HLA-DQA2 SLC43A1 LOC100128906 LINC03234 CCR5 ARGLU1 SBSPON EXOC4 ANG ENSG00000235308 FAM66C RAB9BP1 ENSG00000230323 VNN3P UBAC2
EFCAB3 CDK19 ACSM1 GLS RN7SL123P ENSG00000271377 LOC124900300 AC099499.1 AL031595.2 ENSG00000249920 LPAL2 ATP8A2 LRP4 RPL21P78 MT-TA LINC02263 SPDYA ZBTB44 RNU6-7 LOC124900225 TAF1C RNF213 ANK2 OR4K8P AL355581.1
ENSG00000252804 PRELID2 CTSS ENSG00000251050 SNORD88B ACSM2A CLEC4M RANBP17 MTND4LP5 ADAMTS7P4 ENSG00000269307 SPESP1 MMRN1 SENP7 PDE4DIP ENSG00000213684 ANKUB1 ENSG00000258746 PRDX6 H2BC5 ENSG00000266954 ENSG00000244167 ACSS3 MIR571 EPS8
RN7SL785P LINC00426 SNORD74B ZNF16 PDE11A NECTIN3 ENSG00000253691 DISP2 TAF5 WDR19 AC078778.1 AL589990.1 ZBED6 MPI SNX1 ENSG00000270304 CLDN22 ENSG00000226486 GFOD1 AL390862.1 LRRC1 ENSG00000280006 NRL BNIP3P15 LINC03111
AL117336.1 RGS3 TESPA1 RPL7AP17 AC009081.1 ENSG00000105889 EPHA3 ANKRD11P1 ENSG00000251249 WDR26 RIN3 SPATS2 ELMOD2 AP000654.1 ENSG00000233499 FAM156A AL121985.1 GPR21 CA6 ENSG00000273885 RPS7P6 MT-TE DDX43 AL158042.1 LOC100507250
APP ENSG00000244292 ENSG00000270228 ENSG00000261628 LOC124900558 DMP1-AS1 CPED1 ST6GALNAC2 LOC100419830 ADI1 WNK1 DNAJC13 AC007608.2 PARP11 COX11 MBD5 RNU4-42P TOGARAM1 RN7SL635P EP400 DDX18P3 MIR548Y NEK10 ADD3 OR51B5
LINC02154 MTCO3P12 B3GALT1-AS1 ENSG00000214857 LOC105379230 ENSG00000230845 SNORD115-48 PHF8 RNY4P37 RNU6-138P NFE2L2 LINC00668 CEP162 SAR1B ARHGEF12 MIR3160-1 OXR1 FKBP6 AC109462.1 ENSG00000240520 ABCE1 AGBL4 CLCN6 H4C11 MIR2054
ENSG00000250815 RN7SKP98 COL6A3 ONECUT3 AL138820.1 KIDINS220 SNORD63 PRKAG2 AC078962.1 B4GALT4 ENSG00000233484 NEK5 PRKACA SEL1L2 GLMN ENSG00000261647 ENSG00000250629 AL391097.2 C8B IPO11 USP37 CYCSP53 TRIM49B HBP1 RPS26P23
CD36 INTS10 AKT3 CSNK1G1 ENSG00000250654 SAFB2 RN7SL28P ENSG00000224484 RNA5SP168 ZNF738 DUSP22 ENSG00000248993 ENSG00000250767 ENSG00000224104 AL135790.1 ENSG00000253553 RABGEF1P2 LINC02623 GARNL3 CAST KRT18P32 UTS2B LAMA4 PRSS23 ACIN1
AC004832.4 ENSG00000248173 PTGES3L LOC124900192 MT-TT RBM15 LRRC4C NPM1P25 OR5M1 AC010486.3 RNASE4 H3Y2 AC068134.2 ENSG00000274316 AL606970.1 RPL26P25 AGBL4-IT1 AC063944.3 FRG2B MIXL1 TSPAN18 IFNG-AS1 FYTTD1 ENSG00000238223 FNBP4
RNU6-657P VPS33B LOC101928188 SUV39H1 CASQ2 AC003035.2 RN7SKP6 AC139491.3 AL050343.2 NKAIN2 SH3BGR TNP1 SH3D19 ALG9 ERMAP ENSG00000227514 SCLY KAT7 DTNB ZNF268 ENSG00000200312 RBM6 LINC00500 ACAP1 RASSF8
ENSG00000257113 ISY1 ENSG00000201510 ACTG1P22 RPS3AP30 AL365204.2 ITGAV KHDC1L ICE1 AC018358.1 CRYZL1 TMEM191A JPT1 ZNF793 AC133865.1 ENSG00000235501 VWA8 SLC15A2 RNU6-318P AL162497.1 LINC01251 AC023762.1 SPIRE2 INPP5A GALNT17
PLRG1 ENSG00000226432 UBE2Q2 ENSG00000279310 AC006159.1 AL033504.1 ENSG00000206854 AVIL CCDC14 RNA5SP449 DCAF16 FGFR2 TRIM29 RNU1-131P EIF2A BTG3P1 AC091212.1 TMPRSS11BNL LINC01739 RNA5SP372 RPL22P13 ZNF608 TRIM48 FAM151B DIMT1
ENSG00000233578 RERE LOC105379350 DNAJC16 BRSK1 OSBPL9P3 ZNF773 GAMTP2 DGKE GFI1B RNU6ATAC12P LOC124900508 FAU MEF2C AC009021.2 EPB41L2 ENSG00000259558 AC093297.1 ARID1A TAPT1 BRCA2 ENSG00000204637 ENSG00000228624 RN7SKP40 CYYR1-AS1
RBFOX2 FUT5 ACP3 ENSG00000185031 H2BC27P LOC107985535 NOB1 ENSG00000254943 AC012501.2 DDX59-AS1 DNAJC18 UQCC6 CEMIP2 ZMAT1 ENSG00000249577 MIR378D1 FXR1 ENSG00000251304 ENPP5 HOXC5 ENSG00000228817 BTBD3 NACA2 PPM1L AC022039.1
RPL7P7 FSIP2 FNTB INO80C ATP2A2 AL138478.1 RRAD KCNIP4-IT1 BBS7 N4BP2L2 DNM1 AC011468.3 ESPL1 ENSG00000266988 JKAMP RNA5SP335 BTBD10 MPP7 ENSG00000215110 CLEC4D G2E3 AC083801.2 SLC37A4 AC055720.1 AC027335.1
ILDR2 MDGA2 ENSG00000269667 NDUFAB1P1 HHAT GNA14-AS1 CYP2G2P RNA5SP330 AC010680.4 ENSG00000253299 AC090502.2 ENSG00000228215 ENSG00000234931 DCAF11 METAP1 RRAS2 HOXB-AS3 ANAPC11 CDC25B KBTBD11-AS1 MTCYBP23 ANKRD33BP1 RPL23AP91 SLC35F5 CYP3A5
SCGB3A2 ENSG00000279872 ZNF610 ELF2 CCT7 ZFPM2 KRTAP10-3 ORMDL1 TMEM26 PEX10 NDUFAF7 ENSG00000260614 SOX1-OT RWDD4 AP003438.1 CYP4F8 OR10K1 LOC100507053 ACSM2B UROD ENSG00000257407 PHOSPHO2 ENSG00000250191 RARRES1 PDHB
VIM ENSG00000229246 LINC00222 LOC124905269 LINC01470 RN7SL793P ENSG00000258685 SELENOF CAMSAP3 RHOBTB3 RBM7 ENSG00000253264 VEZT ENSG00000271430 SLC2A2 ENSG00000260990 ENSG00000004866 AC027020.2 LOC124900315 SKA3 ENSG00000255194 NXPH1 TAF7L SREK1 PFDN1
LOC102723305 ENSG00000237298 CEP350 CAP1P2 ARHGAP24 MARCHF5 TRIM34 RNU6-1064P ENSG00000231162 FAM86C2P ENSG00000228966 VASP FYRD1 AC007228.1 AC016716.2 RNF220 CARD14 ORC4 TRH ENSG00000270672 ENSG00000253771 CHRNA7 FDXR PLEKHA7 MYL12-AS1
RPS3AP23 LINC02458 ST8SIA4 LOC105371757 ENSG00000251292 PRAMEF35P CABIN1 ENSG00000235888 UBR4 GSTA9P BFAR LRRC37B ENSG00000236763 SPECC1 HNRNPCL1 RNU6-767P PKD1 AC022467.1 MTHFD2L DMRTB1 RTL9 LINC01602 MYOCD AP003174.1 LOC124900217
ENSG00000280959 IGF2BP2-AS1 MPHOSPH8 RPS29P28 RALGPS2 LOC124906147 TRIML2 MAP3K5 ZNF833P CDC14A TEN1-CDK3 KCNA6 LOC124906892 RNU6-1298P SMARCA2 TAX1BP1 PABPC1 CNTNAP2-AS1 USP25 AC026785.3 LPGAT1-AS1 ODF4 NRG1-IT3 ENSG00000247699 NUP188
ENSG00000249262 AL445647.1 COA6-AS1 AC087620.1 CORO6 CYP2U1-AS1 RPUSD4 SMIM19 SPAG1 SNORA70G RPL30P1 ITGB8 GPRC5B CRY1 ENSG00000272523 TMEM139 ANKLE2 MTND3P1 ENSG00000267156 CCR8 RN7SL841P RARA PASK AC104066.3 INPP4B
MIR100 USP14 TOM1L1 ZNF217 STXBP1 ENSG00000281657 RASGRF2 ZNF652 RNU6-534P MICU1 MYL12A COL16A1 N4BP2L1 ENSG00000237478 AC106870.1 ENSG00000236847 MYO7A SEPTIN12 ANKFN1 LINC01322 SRD5A2P1 RNGTTP1 ENSG00000269304 KCNJ13 ENSG00000243799
SETD4 ANKRD36C GCC2 RPL18P8 ENSG00000267383 VPS35 TRPM6 IFT70A ENSG00000231967 MTCYBP2 ENSG00000229088 MTCO3P24 OR8K5 MBNL3 AIG1 TMEM183AP1 AC025300.1 RNU6-664P METTL8 ZNF195 NUP155 IPO5 U95743.1 ENSG00000213522 SLCO2B1
GMPR2 HDAC11 SMAD5 ZNF385D-AS2 LINC00562 ALKBH6 ENSG00000234614 LHCGR LINC01337 LOC124901037 ADAMTS3 NELL2 CEP44 LGALS8 FMNL1 FAH AGFG2 VPS13D LOC100421611 OR2B4P RN7SKP91 ZDHHC20 ARPP21-AS1 LOC105376292 RNF149
AC010745.3 ENSG00000186232 AC022031.1 SEC61A1 COMMD6 ENSG00000235822 GORASP2 ARF3 ZDHHC22 ARLNC1 MRPS15 FAM86C1P DPPA3 EFTUD2 DRD3 DDHD2 POLM IMP3 CFAP97D1 ENSG00000260159 ABCC3 SLC6A17-AS1 SLC4A2 PHYH RPN1
SMC6 ENSG00000248616 SLC25A14 OR52A5 PTCRA C12orf75 ENSG00000236827 ENSG00000226860 SOCS2 AC007378.1 RERGL NIFKP9 AFAP1-AS1 KIF1B ENSG00000250826 GANC SUPT5H SNORD19 UHRF1 AP001160.4 MACROD2 ENSG00000254594 POPDC3 AL358292.1 ENSG00000250540
TMF1 AC005899.8 ENSG00000241286 GSTA3 HAPLN1 ZBTB20 DMD CYP3A7 LOC124900305 ENSG00000282742 ENSG00000250863 BNIP3P28 ENSG00000237990 LOC124904669 SNORD45A RN7SL341P LOC124900429 OR5M4P ENSG00000213513 AC024257.1 ALDH1L2 AK8 PER2 ENSG00000248101 ENSG00000249068
CHML COX7A2L SMIM9 PRR13 FANCI ENSG00000232610 ENSG00000261617 IGSF11 PRSS58 ENSG00000229276 AC003681.1 ENSG00000230343 CPD LYSMD3 AC005546.1 RN7SKP234 AC025176.1 ENSG00000275146 ENSG00000278948 LINC02955 ENSG00000227406 EGLN3 PBXIP1 FRG2C AL034546.1
ENSG00000236107 ENSG00000273007 ENSG00000252011 ATIC RN7SL141P NPS SLC12A9-AS1 ENSG00000256128 ENSG00000262539 HUNK ENSG00000229759 ADGRL2 CRIPTO ZFYVE28 ALG14 MKNK2P1 ENSG00000159216 ATF2 LHX1 SLC35F4 ENSG00000253467 AC007349.2 KCNAB1 CTSF AL590723.1
AC016550.3 ENSG00000235932 RNU6-1296P HSPA2 SNRPA1 FADS1 ENSG00000270093 PLA1A ENSG00000267446 FEM1AP3 CNTN1 GIN1 EEF1A1P39 SMCHD1 LOC124901197 ENSG00000267581 RN7SL307P ENSG00000226972 IL36B BEND3P2 PGAM1P13 AC005306.1 TEX11 EFL1P2 AC092979.1
PPEF2 PDCD10 GALNT7 FAM174B ABCF2P1 MAPK8 AC109492.1 LIG4 HINFP AP002008.1 ENSG00000212978 NLRP1 STX4 PHTF2 ENSG00000259316 DAOA-AS1 RAD54B PTAR1 MIR4471 EIF4A1 LINC00906 CASP4 IL23R ETFB ASB15
SGCD CFTR PHF3 SSR3 ARFGEF2 ENSG00000283657 SLC35A3 LINC00682 AC073626.1 CLYBL-AS1 TRA2B AC217774.2 NELL1 LOC105373888 ENSG00000280415 AC079305.1 EARS2 SDF2L1 MTND2P39 ENSG00000244358 ERI1 DDX5 DOCK7 LOC105370947 ENSG00000255763
HMGN1P23 AC009948.2 PDZRN3-AS1 UGT2B28 ENSG00000236141 ENSG00000228639 RN7SL502P DST ACSF3 RNU6-762P CNIH3 MERTK MIR6790 AC008268.1 TFRC AL513324.1 POU2F1 ZNF818P PAX6 APELA ENSG00000232783 AC025946.1 AZIN1 BIRC2 MT-TY
LOC102546299 C1QTNF7-AS1 TRIM13 ENSG00000280184 ENSG00000124224 RPL23AP28 LOC124900226 PARD3 AMY2A ADGRE3 ENSG00000149443 SETX

Factor: DUX4 (double homeobox 4)
